# GCAUUCA

Organism: Gallus gallus
Source: miEAA, miRBase Seed family mature

microRNAs (1):
gga-miR-7457-5p
